Gene list: Decreased Tumor Growth/Size MP:0003447
Species: Mus musculus
Database: Enrichr library MGI Mammalian Phenotype Level 4 2024
Set type: genes associated with a phenotype
Resource: http://www.informatics.jax.org/

Genes (56):
Rhoj, Mgat5, Il1b, Ptger2, Pld1, Il6ra, Cav2, Nrp1, Mmp2, Fbln5, Cd248, Cxcr2, Trim27, Arhgef4, Trp53, Ptp4a3, Arl6ip5, Kit, Stag1, Id1, Anxa1, Ets2, Fzr1, Pdcd1, Gpr68,
Skil, Ccm2l, Plau, Pgf, Cybb, Gpnmb, Hcst, Cd44, Ptger1, Ralgds, Loxl2, Gzmb, Myct1, Kif15, Msi2, Muc1, Cda, Plg, Antxr1, Il12rb2, Idh2, Ace, Jcad, Adam9, Ccr2,
Hprt1, Gpr4, Fgl1, Adam15, H2ax, Apc
